HCC-366
Homo sapiens, Harmonizome dataset Sanger Dependency Map Cancer Cell Line Proteomics

cell line derived from Non-Small Cell Lung Carcinoma Tumour (Cell Model Passports, SIDM01070)

Link: https://cellmodelpassports.sanger.ac.uk/passports/SIDM01070
Set type: cell line
Association: gene-cell line associations by differential expression of genes across cell lines
Measurement: protein expression by mass spectrometry

Higher abundance (99):
ABCG2, ACTN4, AFAP1, AFAP1L2, ANKFY1, ANKRD13A, ANXA3, ARFRP1, ARSB, ASNS, ATP11A, BANF1, CAB39L, CCNK, CCS, CDC50A, CHD8, CORO7, DCUN1D5, DNAJC10, DSE, DVL2, DYSF, EFHD2, EHBP1L1,
EIF2AK2, EIF4G2, ERCC6, EREG, FOXRED1, FXR2, GINS1, GRPEL1, HYOU1, ICAM1, IKBKB, IL18, INTS2, KPNA4, LAMP1, LDHAL6B, LOC442389, LRP8, LSG1, MAGEA4, MCAM, MCUR1, MEF2B, MIR3179-1, NFKB2,
NTHL1, NUP153, OSBPL11, PDLIM5, PFN1, PI4K2A, PLEKHO2, PLS3, PMPCA, PPP3R1, PRKAB1, PTPN2, PTPRF, RAB15, RAB1B, RAB9A, RABGAP1L, RASGRP2, RBM26, RDX, RELA, RHOF, RIPK2, RNF167, SERPINA10,
SERPINB2, SFI1, SH3KBP1, SLC27A3, SLC2A1, SOD2, STX4, STXBP3, TFRC, TIMM23, TMEM123, TMEM126A, TMEM184C, TPBG, TRAF2, TXNRD1, UAP1, UBAC1, UBE4A, UBP1, VAC14, VDAC3, VEZF1, WDR1

Lower abundance (100):
- TLN2 (talin 2)
- ANKRD28 (ankyrin repeat domain 28)
- ZC3H4 (zinc finger CCCH-type containing 4)
- KIF18A (kinesin family member 18A)
- CGGBP1 (CGG triplet repeat binding protein 1)
- SPTA1 (spectrin alpha, erythrocytic 1)
- ZFYVE16 (zinc finger FYVE-type containing 16)
- TRAPPC6B (trafficking protein particle complex subunit 6B)
- CTDSP1 (CTD small phosphatase 1)
- LCP1 (lymphocyte cytosolic protein 1)
- AVL9 (AVL9 cell migration associated)
- RBKS (ribokinase)
- RNGTT (RNA guanylyltransferase and 5'-phosphatase)
- WDR48 (WD repeat domain 48)
- KLC3 (kinesin light chain 3)
- ZNF687 (zinc finger protein 687)
- NISCH (nischarin)
- CCL5 (C-C motif chemokine ligand 5)
- CTDSPL2 (CTD small phosphatase like 2)
- KIF14 (kinesin family member 14)
- INA (internexin neuronal intermediate filament protein alpha)
- COPD2
- C5orf15 (chromosome 5 open reading frame 15)
- CDKN2AIP (CDKN2A interacting protein)
- USP21 (ubiquitin specific peptidase 21)
- EHHADH (enoyl-CoA hydratase and 3-hydroxyacyl CoA dehydrogenase)
- ATG5 (autophagy related 5)
- SUSD6 (sushi domain containing 6)
- ARR3 (arrestin 3)
- IFT20 (intraflagellar transport 20)
- FRG1 (FSHD region gene 1)
- NEK9 (NIMA related kinase 9)
- UTP6 (UTP6 small subunit processome component)
- ITPA (inosine triphosphatase)
- PCYT1A (phosphate cytidylyltransferase 1A, choline)
- TSHZ2 (teashirt zinc finger homeobox 2)
- GID8 (GID complex subunit 8 homolog)
- D2HGDH (D-2-hydroxyglutarate dehydrogenase)
- TANC1 (tetratricopeptide repeat, ankyrin repeat and coiled-coil containing 1)
- MEA1 (male-enhanced antigen 1)
- RBM47 (RNA binding motif protein 47)
- GNL3L (G protein nucleolar 3 like)
- CAMLG (calcium modulating ligand)
- TMEM238 (transmembrane protein 238)
- CIC (capicua transcriptional repressor)
- MED25 (mediator complex subunit 25)
- HOMER1 (homer scaffold protein 1)
- CDK11B (cyclin dependent kinase 11B)
- ZBP1 (Z-DNA binding protein 1)
- GUK1 (guanylate kinase 1)
- CIT (citron rho-interacting serine/threonine kinase)
- POP7 (POP7 ribonuclease P/MRP subunit)
- MON2 (MON2 regulator of endosome-to-Golgi trafficking)
- CATSPER3 (cation channel sperm associated 3)
- TNS4 (tensin 4)
- ZNF22 (zinc finger protein 22)
- USP33 (ubiquitin specific peptidase 33)
- XPC (XPC complex subunit, DNA damage recognition and repair factor)
- ALG5 (ALG5 dolichyl-phosphate beta-glucosyltransferase)
- TRIM72 (tripartite motif containing 72)
- ARID2 (AT-rich interaction domain 2)
- HACD3 (3-hydroxyacyl-CoA dehydratase 3)
- SMG9 (SMG9 nonsense mediated mRNA decay factor)
- SZRD1 (SUZ RNA binding domain containing 1)
- SAP30 (Sin3A associated protein 30)
- RBMS1 (RNA binding motif single stranded interacting protein 1)
- CHDH (choline dehydrogenase)
- ARNT (aryl hydrocarbon receptor nuclear translocator)
- LANCL2 (LanC like glutathione S-transferase 2)
- DCTD (dCMP deaminase)
- NNT (nicotinamide nucleotide transhydrogenase)
- POP4 (POP4 ribonuclease P/MRP subunit)
- PLXNA2 (plexin A2)
- NDE1 (nudE neurodevelopment protein 1)
- GLRX5 (glutaredoxin 5)
- C12orf43 (chromosome 12 open reading frame 43)
- MGST2 (microsomal glutathione S-transferase 2)
- PHYH (phytanoyl-CoA 2-hydroxylase)
- EPS8L3 (EPS8 signaling adaptor L3)
- ITSN1 (intersectin 1)
- CTH (cystathionine gamma-lyase)
- DCAKD (dephospho-CoA kinase domain containing)
- BAG5 (BAG cochaperone 5)
- TTLL12 (tubulin tyrosine ligase like 12)
- ZMYND8 (zinc finger MYND-type containing 8)
- IL4I1 (interleukin 4 induced 1)
- LLPH (LLP homolog, long-term synaptic facilitation factor)
- PTPRS (protein tyrosine phosphatase receptor type S)
- TMEM87A (transmembrane protein 87A)
- NR1I3 (nuclear receptor subfamily 1 group I member 3)
- NCKAP1L (NCK associated protein 1 like)
- ZMYM3 (zinc finger MYM-type containing 3)
- ARL15 (ARF like GTPase 15)
- DUT (deoxyuridine triphosphatase)
- OASL (2'-5'-oligoadenylate synthetase like)
- EML4 (EMAP like 4)
- CASP6 (caspase 6)
- COQ6 (coenzyme Q6, monooxygenase)
- CAMK2D (calcium/calmodulin dependent protein kinase II delta)
- UBE2E1 (ubiquitin conjugating enzyme E2 E1)
